DHX34 human tf ARCHS4 coexpression
Homo sapiens, Enrichr library ARCHS4 TFs Coexp

Set type: genes whose expression correlates most with the named gene across public RNA-seq samples
Resource: http://amp.pharm.mssm.edu/archs4

Genes (299):
RGS14, GPSM3, RNF44, HRH2, CDC42SE1, ELL, MAP3K11, CHST15, ATG16L2, CLASRP, ARRB2, RP11-120K18.3, SNRNP70, LILRA2, TLR8, ITGB2, INO80E, HLA-A, ARAP3, CORO1A, CCR3, RAB24, NLRC4, OGFR, FKBP8,
B3GNT8, TRABD, LLNLF-173C4.2, AP5B1, TSC22D4, PRMT2IP, PCNX3, HLA-E, PILRA, NOD2, PPP6R1, BCL3, TFE3, C19orf38, MBOAT7, FGD3, LILRB3, CYTH4, RP11-34P13.16, MARK2, CABIN1, FBRS, RAB35, GRK6, GAK,
TREM1, AKNA, RIN3, RP11-34P13.15, SIGLEC14, C10orf105, DOK3, FLOT2, MYO9B, CSNK1G2, PROK2, ARHGAP30, SLC25A39, KMT2B, TRAPPC14, AP5Z1, RASSF2, CYBC1, SHKBP1, RGL2, GNB2, ANAPC2, HDAC10, WAS, VNN2,
PRKCD, ARHGEF1, PPM1F, CEBPB, HLA-B, ARHGAP9, CSK, SLC12A9, CLEC7A, PLEKHG3, KLF16, SCAF1, PPP1R9B, PIK3CD, MEFV, AQP9, R3HDM4, ABCA7, DUS1L, ZNF646, OXER1, INTS1, TYK2, HLA-C, PIK3R5,
SBNO2, P2RY13, LRRC25, YPEL3, SAP25, DENND3, CCDC88B, SIRPB1, FBRSL1, PACS1, ARHGAP27, ICAM3, CD300LB, HCG27, NDOR1, DCAF15, TCIRG1, FAM157A, RP11-206L10.2, EHBP1L1, MNDA, IFITM2, IL17RA, SECTM1, PHC2,
ZBTB7B, HCK, RNF149, HCLS1, ATG2A, ADAM8, RNF166, KDM6B, TYROBP, THEMIS2, U2AF2, SIGLEC5, CXCR2, SIPA1, SPI1, XAB2, NBEAL2, PBX2, CEACAM3, SLC11A1, RELT, SLC6A6, SMAP2, SLC45A4, ITGAX,
SLC19A1, UPF1, ERF, LYN, PNPLA6, FGR, STXBP2, PGGHG, FFAR2, ADGRG3, MXD1, RPS6KA4, IL6R, GATAD2A, LTB4R, RXRA, MOB3A, C5AR1, DPEP2, ABTB1, CFP, RPS6KA1, TFEB, GMIP, RASGRP4,
MMP25, COTL1, LRP10, RP4-669L17.8, PKN1, PPP1R18, ADGRE5, LRCH4, ARHGAP4, MAP3K3, TRIM25, PPP1R12C, VASP, TREML3P, NCF2, PLEKHO2, AMPD2, PTAFR, EFHD2, MCL1, BCL6, STRN4, KDM4B, LILRA6, FRAT1,
NCF1C, DEF8, IMPDH1, PHOSPHO1, TGFB1, ARHGAP45, DNM2, ARHGEF18, ZNF316, ZDHHC18, ATXN7L3, TNFRSF1A, TLR2, RHOG, GRK2, SH3BP1, LILRB2, AC138035.3, CAPN15, ADGRE3, AXIN1, FPR1, MED25, LITAF, S1PR4,
USP19, OSCAR, MBD6, MED15, NFAM1, CSF3R, LSP1, PREX1, FCGR3A, HK3, IL1R2, JAML, LFNG, REXO1, PSTPIP1, TYMP, DYSF, FRAT2, NADK, TNFRSF10C, SH3BP5L, EML3, EVI2B, ULK1, PLCB2,
MSRB1, EGLN2, ZNF865, ZYX, SIGLEC9, TEPSIN, STAT5B, GNAI2, PPM1M, RAB43, TLE3, TKT, CPPED1, FMNL1, FCGR3B, CSF2RB, CXCR1, NCF1, GLT1D1, ALOX5, CEACAM4, ARAP1, TNFRSF1B, STAT6, RNPEPL1,
PGS1, RARA, CYBA, PRKD2, NCF4, MYD88, AC018755.18, MYO1F, UNC13D, FPR2, STK40, CTDSP1, ZNF467, DENND4B, TMEM259, SIRPB2, PXN, WDTC1, LILRA1, APOBEC3A, NCF1B, OR52K3P, TMEM250, VSIR
